# Fibroblasts

Organism: Homo sapiens
Source: xCell

Signature 1 from ENCODE (136):
SVEP1, SAR1A, RAB3GAP1, NGRN, HIF1A, HSPB6, RNF41, PRDX6, TM2D1, FTO, RRAS2, EMILIN1, ANKRD40, ACTR10, HLCS, SMAD5, DNAJC13, PTGIR, CORIN, B4GALT2, MPZL1, ASPA, MAP4K5, MYL12B, ACBD3,
FGF7, NFATC4, SEC61A1, SLC25A32, PPIB, ATXN2, ARF4, GRIA1, CCDC90B, FRS2, C7orf25, ITIH3, TPD52L2, ZMYM4, ETF1, HTR2B, THAP10, TXLNA, ZFYVE9, SIM1, BAD, CSNK1A1, CACNA1C, VCL, CLEC3B,
AHNAK, OCRL, LGALS1, RYK, SGCG, DSTN, MARS1, DPT, CSNK1G3, SNX19, POMGNT1, SLC35A5, TBX5, LRRC42, SEC22A, ADAMTS12, FKTN, HSPB7, RAD23B, SGCD, IMPACT, SHMT2, PODNL1, XPOT, MYH2,
SEPTIN2, TBL2, SLC35A2, MYH1, TRIM32, MBTPS2, ECT2, RAB11FIP2, KDELR2, GPATCH2, BAG2, TSPYL1, TMED10, ARL1, ST7L, GGPS1, SEPTIN10, AMOTL2, GANAB, AP2M1, KRT19, BMPR1A, MYOF, ASPN, TOR1AIP2,
IFT56, TMED9, ZC3H14, TNFRSF12A, SPIN1, SNTB2, ADH5, DPY19L4, ICMT, SCAMP1, GARS1, MAGEF1, RNASEH1, DCTD, GOLGA4, RNF14, WNT2, PRPH2, SCRN1, ZFPL1, NPTN, PRKG1, GRIA3, HTR2A, YAP1,
IPO5, TFG, ELN, LMOD1, ATP2A2, GPR85, SPTLC1, KIF26B, TCEAL4, RCN2, CAND1

Signature 2 from ENCODE (71):
ACBD3, AHNAK, AMOTL2, ARF4, ASPN, ATP2A2, BAG2, BMPR1A, CACNA1C, CAND1, CCDC90B, CORIN, CSNK1A1, CSNK1G3, DPT, DPY19L4, ELN, FGF7, FKTN, FRS2, GPATCH2, GPR85, GRIA1, GRIA3, HIF1A,
HSPB7, HTR2B, IPO5, ITIH3, KDELR2, KIF26B, LGALS1, LRRC42, MAP4K5, MBTPS2, MYH2, MYL12B, MYOF, NFATC4, PODNL1, PRDX6, PRKG1, PRPH2, RAB11FIP2, RAD23B, RNASEH1, RNF41, RRAS2, RYK, SCAMP1,
SCRN1, SEC22A, SEPTIN10, SEPTIN2, SGCD, SGCG, SIM1, SLC35A2, SLC35A5, SPIN1, SPTLC1, SVEP1, TBX5, THAP10, TM2D1, TRIM32, TXLNA, WNT2, XPOT, YAP1, ZFPL1

Signature 3 from ENCODE (31):
FKTN SGCG ELN ITIH3 DPY19L4 BMPR1A TNFRSF12A DPT AMOTL2 TBX5 THAP10 SNTB2 BAG2 HTR2B HSPB6 YAP1 TRIM32 MYH2 GRIA3 KRT19 CORIN SIM1 ISLR PRKG1 MYOF
SGCD WNT2 KIF26B FGF7 ASPN LMOD1

Signature 1 from FANTOM (126):
ABCA6 ADD1 ADH1B ADI1 ALDH9A1 AMOTL2 ANXA11 ARF4 ARHGAP6 ASPN ATG9A ATP13A1 BAG2 C6orf62 C7 C7orf25 CACNA1C CAMLG CASS4 CCN4 CGGBP1 CIRBP CLEC3B CSF1 CSTF2T
CYBA DDX19A DEK DPT DPY19L4 DUT EDA2R EMILIN1 EML3 EXOC1 FAIM2 FBXL8 FGF7 FMO2 FTL GANAB GARS1 GOLGA1 GPR137 GSTM5 HAND2 HDAC5 HDAC7 HDHD5 HEXA
HIC1 HPS1 HTR2B IDUA IPO5 ISLR JAK3 KDELR1 KDELR2 KIAA1614 LAPTM4A LSM6 LTBR LTC4S MASP1 MGMT MGST3 MMP17 MMP19 MOSPD3 MPHOSPH10 MTHFD2 NDST2 NFATC4 NFE2L2
P4HB PAPPA2 PCDHGA11 PDE4A PFDN5 PGK1 PIK3R2 PRDX4 PRKG2 PTGIR RASA2 RASL12 RNF4 RNH1 ROM1 RPL23 RPL37A S1PR2 SEC24A SH3BP2 SHQ1 SLC25A32 SLC35A5 SLC35E1 SLC61A1
SMAD5 SNAPC2 SNED1 SPATA7 SVEP1 TADA2A TBC1D17 TBX5 TCF21 TFDP1 TFG TMEM165 TNXB TOR1AIP1 TXNL4B UBE2D4 VIM WDR73 XPOT ZBTB1 ZFTA ZNF32 ZNF358 ZNF444 ZNF446
ZNF771

Signature 2 from FANTOM (17):
- C6orf120 (chromosome 6 open reading frame 120)
- CAMLG (calcium modulating ligand)
- FTL (ferritin light chain)
- GPR137 (G protein-coupled receptor 137)
- GSTM5 (glutathione S-transferase mu 5)
- HAND2 (heart and neural crest derivatives expressed 2)
- ISLR (immunoglobulin superfamily containing leucine rich repeat)
- JAK3 (Janus kinase 3)
- KIAA1614 (KIAA1614)
- MMP19 (matrix metallopeptidase 19)
- NFATC4 (nuclear factor of activated T cells 4)
- PRKG2 (protein kinase cGMP-dependent 2)
- PTGIR (prostaglandin I2 receptor)
- S1PR2 (sphingosine-1-phosphate receptor 2)
- SPAG16 (sperm associated antigen 16)
- SVEP1 (sushi, von Willebrand factor type A, EGF and pentraxin domain containing 1)
- ZNF771 (zinc finger protein 771)

Signature 3 from FANTOM (43):
- HTR2B (5-hydroxytryptamine receptor 2B)
- ARHGAP6 (Rho GTPase activating protein 6)
- GPR137 (G protein-coupled receptor 137)
- MRPL12 (mitochondrial ribosomal protein L12)
- SVEP1 (sushi, von Willebrand factor type A, EGF and pentraxin domain containing 1)
- PRKG2 (protein kinase cGMP-dependent 2)
- ASPN (asporin)
- FMO2 (flavin containing dimethylaniline monoxygenase 2)
- ISLR (immunoglobulin superfamily containing leucine rich repeat)
- MIF (macrophage migration inhibitory factor)
- GDF5 (growth differentiation factor 5)
- KDELR1 (KDEL endoplasmic reticulum protein retention receptor 1)
- PODNL1 (podocan like 1)
- MMP19 (matrix metallopeptidase 19)
- PTGIR (prostaglandin I2 receptor)
- ADI1 (acireductone dioxygenase 1)
- FTL (ferritin light chain)
- ABCA6 (ATP binding cassette subfamily A member 6)
- ZNF358 (zinc finger protein 358)
- HIC1 (HIC ZBTB transcriptional repressor 1)
- SIX5 (SIX homeobox 5)
- TNXB (tenascin XB)
- PRDX4 (peroxiredoxin 4)
- FAM174C (family with sequence similarity 174 member C)
- POLR2E (RNA polymerase II, I and III subunit E)
- CCN4 (cellular communication network factor 4)
- ADH1B (alcohol dehydrogenase 1B (class I), beta polypeptide)
- ROM1 (retinal outer segment membrane protein 1)
- MASP1 (MBL associated serine protease 1)
- MMP17 (matrix metallopeptidase 17)
- JAK3 (Janus kinase 3)
- TCF21 (transcription factor 21)
- C7 (complement C7)
- S1PR2 (sphingosine-1-phosphate receptor 2)
- ADM2 (adrenomedullin 2)
- COL14A1 (collagen type XIV alpha 1 chain)
- KIAA1614 (KIAA1614)
- TBX5 (T-box transcription factor 5)
- EMILIN1 (elastin microfibril interfacer 1)
- FGF7 (fibroblast growth factor 7)
- HAND2 (heart and neural crest derivatives expressed 2)
- MGMT (O-6-methylguanine-DNA methyltransferase)
- DPT (dermatopontin)

Signature 1 from HPCA (34):
- ADH1B (alcohol dehydrogenase 1B (class I), beta polypeptide)
- ADI1 (acireductone dioxygenase 1)
- BAG2 (BAG cochaperone 2)
- C7 (complement C7)
- C7orf25 (chromosome 7 open reading frame 25)
- CACNA1C (calcium voltage-gated channel subunit alpha1 C)
- CAMLG (calcium modulating ligand)
- CSTF2T (cleavage stimulation factor subunit 2 tau variant)
- FBXL8 (F-box and leucine rich repeat protein 8)
- FTL (ferritin light chain)
- GPR137 (G protein-coupled receptor 137)
- HAND2 (heart and neural crest derivatives expressed 2)
- HEXA (hexosaminidase subunit alpha)
- IDUA (alpha-L-iduronidase)
- IPO5 (importin 5)
- ISLR (immunoglobulin superfamily containing leucine rich repeat)
- JAK3 (Janus kinase 3)
- KIAA1614 (KIAA1614)
- MASP1 (MBL associated serine protease 1)
- MGST3 (microsomal glutathione S-transferase 3)
- MTHFD2 (methylenetetrahydrofolate dehydrogenase (NADP+ dependent) 2, methenyltetrahydrofolate cyclohydrolase)
- NFATC4 (nuclear factor of activated T cells 4)
- NFE2L2 (NFE2 like bZIP transcription factor 2)
- PAPPA2 (pappalysin 2)
- PCDHGA11 (protocadherin gamma subfamily A, 11)
- PRDX4 (peroxiredoxin 4)
- PRKG2 (protein kinase cGMP-dependent 2)
- PTGIR (prostaglandin I2 receptor)
- RNH1 (ribonuclease/angiogenin inhibitor 1)
- TBX5 (T-box transcription factor 5)
- TCF21 (transcription factor 21)
- TFDP1 (transcription factor Dp-1)
- XPOT (exportin for tRNA)
- ZNF771 (zinc finger protein 771)

Signature 2 from HPCA (61):
ADH1B, ADI1, ANXA11, ARF4, ATP13A1, BAG2, C6orf120, C7, C7orf25, CACNA1C, CAMLG, CASS4, CGGBP1, CSTF2T, CYP20A1, DNPEP, EML3, FBXL8, FTL, GOLGA1, GPR137, HAND2, HDAC5, HEXA, IDUA,
IPO5, ISLR, JAK3, KDELR1, KIAA1614, LTBR, MASP1, MGST3, MKRN2, MOSPD3, MTHFD2, NFATC4, NFE2L2, PAPPA2, PCDHGA11, PFDN5, PRDX4, PRKG2, PTGIR, RASL12, RNH1, SMAD5, TADA2A, TBX5, TCF21,
TEX261, TFDP1, TMEM115, TOR1AIP1, UBE3B, VIM, XPOT, ZCCHC4, ZNF358, ZNF471, ZNF771

Signature 3 from HPCA (126):
- ABCA6 (ATP binding cassette subfamily A member 6)
- ADD1 (adducin 1)
- ADH1B (alcohol dehydrogenase 1B (class I), beta polypeptide)
- ADI1 (acireductone dioxygenase 1)
- ALDH9A1 (aldehyde dehydrogenase 9 family member A1)
- AMOTL2 (angiomotin like 2)
- ANXA11 (annexin A11)
- ARF4 (ARF GTPase 4)
- ARHGAP6 (Rho GTPase activating protein 6)
- ASPN (asporin)
- ATG9A (autophagy related 9A)
- ATP13A1 (ATPase 13A1)
- BAG2 (BAG cochaperone 2)
- C6orf62 (chromosome 6 open reading frame 62)
- C7 (complement C7)
- C7orf25 (chromosome 7 open reading frame 25)
- CACNA1C (calcium voltage-gated channel subunit alpha1 C)
- CAMLG (calcium modulating ligand)
- CASS4 (Cas scaffold protein family member 4)
- CCN4 (cellular communication network factor 4)
- CGGBP1 (CGG triplet repeat binding protein 1)
- CIRBP (cold inducible RNA binding protein)
- CLEC3B (C-type lectin domain family 3 member B)
- CSF1 (colony stimulating factor 1)
- CSTF2T (cleavage stimulation factor subunit 2 tau variant)
- CYBA (cytochrome b-245 alpha chain)
- DDX19A (DEAD-box helicase 19A)
- DEK (DEK proto-oncogene)
- DPT (dermatopontin)
- DPY19L4 (dpy-19 like 4)
- DUT (deoxyuridine triphosphatase)
- EDA2R (ectodysplasin A2 receptor)
- EMILIN1 (elastin microfibril interfacer 1)
- EML3 (EMAP like 3)
- EXOC1 (exocyst complex component 1)
- FAIM2 (Fas apoptotic inhibitory molecule 2)
- FBXL8 (F-box and leucine rich repeat protein 8)
- FGF7 (fibroblast growth factor 7)
- FMO2 (flavin containing dimethylaniline monoxygenase 2)
- FTL (ferritin light chain)
- GANAB (glucosidase II alpha subunit)
- GARS1 (glycyl-tRNA synthetase 1)
- GOLGA1 (golgin A1)
- GPR137 (G protein-coupled receptor 137)
- GSTM5 (glutathione S-transferase mu 5)
- HAND2 (heart and neural crest derivatives expressed 2)
- HDAC5 (histone deacetylase 5)
- HDAC7 (histone deacetylase 7)
- HDHD5 (haloacid dehalogenase like hydrolase domain containing 5)
- HEXA (hexosaminidase subunit alpha)
- HIC1 (HIC ZBTB transcriptional repressor 1)
- HPS1 (HPS1 biogenesis of lysosomal organelles complex 3 subunit 1)
- HTR2B (5-hydroxytryptamine receptor 2B)
- IDUA (alpha-L-iduronidase)
- IPO5 (importin 5)
- ISLR (immunoglobulin superfamily containing leucine rich repeat)
- JAK3 (Janus kinase 3)
- KDELR1 (KDEL endoplasmic reticulum protein retention receptor 1)
- KDELR2 (KDEL endoplasmic reticulum protein retention receptor 2)
- KIAA1614 (KIAA1614)
- LAPTM4A (lysosomal protein transmembrane 4 alpha)
- LSM6 (LSM6 homolog, U6 small nuclear RNA and mRNA degradation associated)
- LTBR (lymphotoxin beta receptor)
- LTC4S (leukotriene C4 synthase)
- MASP1 (MBL associated serine protease 1)
- MGMT (O-6-methylguanine-DNA methyltransferase)
- MGST3 (microsomal glutathione S-transferase 3)
- MMP17 (matrix metallopeptidase 17)
- MMP19 (matrix metallopeptidase 19)
- MOSPD3 (motile sperm domain containing 3)
- MPHOSPH10 (M-phase phosphoprotein 10)
- MTHFD2 (methylenetetrahydrofolate dehydrogenase (NADP+ dependent) 2, methenyltetrahydrofolate cyclohydrolase)
- NDST2 (N-deacetylase and N-sulfotransferase 2)
- NFATC4 (nuclear factor of activated T cells 4)
- NFE2L2 (NFE2 like bZIP transcription factor 2)
- P4HB (prolyl 4-hydroxylase subunit beta)
- PAPPA2 (pappalysin 2)
- PCDHGA11 (protocadherin gamma subfamily A, 11)
- PDE4A (phosphodiesterase 4A)
- PFDN5 (prefoldin subunit 5)
- PGK1 (phosphoglycerate kinase 1)
- PIK3R2 (phosphoinositide-3-kinase regulatory subunit 2)
- PRDX4 (peroxiredoxin 4)
- PRKG2 (protein kinase cGMP-dependent 2)
- PTGIR (prostaglandin I2 receptor)
- RASA2 (RAS p21 protein activator 2)
- RASL12 (RAS like family 12)
- RNF4 (ring finger protein 4)
- RNH1 (ribonuclease/angiogenin inhibitor 1)
- ROM1 (retinal outer segment membrane protein 1)
- RPL23 (ribosomal protein L23)
- RPL37A (ribosomal protein L37a)
- S1PR2 (sphingosine-1-phosphate receptor 2)
- SEC24A (SEC24 homolog A, COPII component)
- SH3BP2 (SH3 domain binding protein 2)
- SHQ1 (SHQ1, H/ACA ribonucleoprotein assembly factor)
- SLC25A32 (solute carrier family 25 member 32)
- SLC35A5 (solute carrier family 35 member A5)
- SLC35E1 (solute carrier family 35 member E1)
- SLC61A1 (solute carrier family 61 member 1)
- SMAD5 (SMAD family member 5)
- SNAPC2 (small nuclear RNA activating complex polypeptide 2)
- SNED1 (sushi, nidogen and EGF like domains 1)
- SPATA7 (spermatogenesis associated 7)
- SVEP1 (sushi, von Willebrand factor type A, EGF and pentraxin domain containing 1)
- TADA2A (transcriptional adaptor 2A)
- TBC1D17 (TBC1 domain family member 17)
- TBX5 (T-box transcription factor 5)
- TCF21 (transcription factor 21)
- TFDP1 (transcription factor Dp-1)
- TFG (trafficking from ER to golgi regulator)
- TMEM165 (transmembrane protein 165)
- TNXB (tenascin XB)
- TOR1AIP1 (torsin 1A interacting protein 1)
- TXNL4B (thioredoxin like 4B)
- UBE2D4 (ubiquitin conjugating enzyme E2 D4)
- VIM (vimentin)
- WDR73 (WD repeat domain 73)
- XPOT (exportin for tRNA)
- ZBTB1 (zinc finger and BTB domain containing 1)
- ZFTA (zinc finger translocation associated)
- ZNF32 (zinc finger protein 32)
- ZNF358 (zinc finger protein 358)
- ZNF444 (zinc finger protein 444)
- ZNF446 (zinc finger protein 446)
- ZNF771 (zinc finger protein 771)
